GO term: DNA replication preinitiation complex assembly
Species: Canis lupus familiaris
Database: Gene Ontology annotations
Description: The aggregation, arrangement and bonding together of a set of components to form the DNA replication preinitiation complex, a protein-DNA complex that is assembled at DNA replication origins as part of initiation of DNA replication. The complex consists of proteins that initiate the DNA binding, melt the helix and enable helicase activity.
Identifier: GO:0071163
Synonyms: DNA replication preinitiation complex formation; pre-IC complex assembly
Parent terms: is a cell cycle process; is a protein-DNA complex assembly; part of nuclear DNA replication
Child terms with annotated genes: mitotic DNA replication preinitiation complex assembly (1)
Aspect: biological process
Evidence codes: IEA electronic annotation

Genes annotated directly (1):
- CDT1 (chromatin licensing and DNA replication factor 1): involved in, IEA

Further genes annotated to more specific terms (1):
- CDC45 (cell division cycle 45)
